# Abnormality of bone mineral density

Organism: Homo sapiens
Source: DisGeNET, all sources
Class: Anatomical Abnormality

Score 0.1 to 0.3 (22):
COL10A1, CTNND2, NPHP1, PTPN11, TCOF1, SEMA5A, POLR1C, IQCB1, SEMA3E, BMS1, SDCCAG8, CEP164, IFT54, NPHP3, INVS, POLR1D, DLL4, UFSP2, CHD7, WDR19, CEP290, NPHP4

UMLS: C4021657
